Glial remnants anterior to the optic disc
Homo sapiens, Human Phenotype Ontology gene annotations

Persistence of a posterior remnant of the hyaloid artery located at the optic disc.

Identifier: HP:0030743
Synonyms: Bergmeister papilla
Parent terms: is a Remnants of the hyaloid vascular system

Genes with this phenotype in their diseases (3):
- ATOH7 (atonal bHLH transcription factor 7): Persistent hyperplastic primary vitreous (ORPHA:91495, frequent)
- FZD4 (frizzled class receptor 4): Persistent hyperplastic primary vitreous (ORPHA:91495, frequent)
- NDP (norrin cystine knot growth factor NDP): Persistent hyperplastic primary vitreous (ORPHA:91495, frequent)
